Compound: WAY-387288
Species: Homo sapiens
Database: Probes & Drugs

Targets (11):
- RAB9A (RAB9A, member RAS oncogene family): biochemical pActivity 5.55
- MAPT (microtubule associated protein tau): biochemical pActivity 4.85
- NPC1 (NPC intracellular cholesterol transporter 1): biochemical pActivity 5.65
- TP53 (tumor protein p53): biochemical pActivity 4.95
- SMN1 (survival of motor neuron 1, telomeric): biochemical pActivity 4.95
- HPGD (15-hydroxyprostaglandin dehydrogenase): biochemical pActivity 4.45
- ALOX15 (arachidonate 15-lipoxygenase): biochemical pActivity 4.6
- FTL (ferritin light chain): biochemical pActivity 5.0
- HSD17B10 (hydroxysteroid 17-beta dehydrogenase 10): biochemical pActivity 4.8
- ALDH1A1 (aldehyde dehydrogenase 1 family member A1): biochemical pActivity 4.65
- LEF: biochemical pActivity 4.5
